# CREB3L3 (cAMP responsive element binding protein 3 like 3)

Organism: Homo sapiens
Source: ChEA3 tissue library, circulatory
Content: genes co-expressed with the factor in samples of this tissue

Co-expressed genes (300):
OR2Z1, OR8J3, OR13D2P, OR2A12, XKR3, RBMY2GP, FATE1, RP11-496I2.8, RP11-266K4.1, RCBTB2P1, MGAT4D, CTD-2008O4.1, RP11-96O20.4, GSTA11P, POTEA, MTND6P2, RP11-424E7.6, RP11-993B23.1, RP11-593F5.1, ARL2BPP10, MTND6P20, OR4K4P, CRIPTOP1, KLF2P4, NF1P1,
RP11-71B7.1, RP11-277J24.1, RP11-384D10.1, RP11-109M19.4, RP1-188K17.2, RP11-481A20.4, RP3-358H7.1, SIGLEC22P, RP11-556G22.1, DADB-110M10.7, OR5H4P, XXBAC-BPG32J3.19, CTD-2542C24.9, AP000322.53, CH507-396I9.3, GPR6, OBP2B, RP11-639F1.1, UCN3, RP11-380N8.6, UGT2B25P, RP11-1267H10.1, NIP7P1, AE000660.21, SERPINB12,
TRBV7-8, RP4-591B8.3, OR5BH1P, RP11-588H23.5, KB-1073A2.1, AC009237.10, RP11-1195F20.7, DEFB129, CHRDL1, VIT, KRTAP21-4P, OR4U1P, SLFN5, AC066615.1, MORF4L1P7, TRAV16, CTSO, CTAG2, SLC16A1P1, RP13-75G22.1, SEMA3E, TEX55, OR9I3P, OR5M1, PGLYRP4,
TMSB4XP6, RP11-335L23.2, RP11-65B7.2, GCSHP4, DNAJC19P7, NTAN1P3, OR9G1, SLC6A5, RP11-234P3.2, RP11-459D20.1, OR51F1, OR51G2, OR5M10, PTMAP6, IGLV3-12, RP11-536C10.20, MROH4P, TRIM64FP, TRIM64EP, MYH15, RP11-1396O13.14, ADAMTS3, H2AC3P, AC236040.1, SPIN3,
PRR20C, OR4K2, DBX2, OR4G2P, LRRC15, TAS2R39, AL022397.1, RPL13AP5, CTD-2272D18.2, LACC1, CCDC196, RP11-84A14.6, OR10R2, CPA1, SNED1, RP5-891H21.5, RBMY2OP, FER1L6, KCNK18, OR4V1P, RP11-626I20.2, RP11-410C4.2, LA16C-4G1.4, RPL36P1, USP9YP22,
AC127383.1, RP11-79C23.1, AC009491.2, DEFB108D, FGF7, RP11-441A11.1, PRR20A, PRR20B, PRR20D, PRR20E, TREML2, OR5BP1P, OR7E24, COX6CP5, RP11-983G14.5, UGT2A3, AC104772.1, SSX9P, AK3P4, IMPACT, RP11-19N8.6, CPZ, PRY, PRY2, RP1-57E3.1,
PPP1R26P2, SCFD1, CH507-396I9.7, OR5AL1, CABYRP1, GJA10, SECTM1, USP9YP26, RAD50, ZNF594, MOXD2P, MAP7D3, RP11-3B12.4, ZNF311, CH17-78J1.1, EMC2, IGKV3D-20, RP11-195C7.3, CTD-2105E13.6, GAGE12C, GAGE12D, LA16C-2F2.5, RARRES2P7, OR8B12, CD248,
RP4-775C13.3, FIP1L1, LRRN4CL, SCRT2, BPIFB4, CTC-422A18.1, SNX2, CEP63, RPL31P60, LPAR1, RP11-400G3.5, NPR3, UFL1, EHBP1, MSX2, FRMD7, OR9I1, OR1C1, MMP3, RNF212B, RMP64, ELOCP20, SCRN3, NFE2, PTCD2P2,
RP11-350E12.4, ENOX1, OR6M2P, FERRY3, RP11-1042B17.4, UGGT2, AC104698.2, OR6Y1, ARHGAP20, DNAI3, GOLGA8Q, PRKAA1, ADD3, IFNA8, AC007327.6, MAPK10, AHCYP5, RP11-136F16.2, KRT39, CCL11, OR13C1P, NDUFA5P4, MAN1A1, INSRR, CBLL1,
SERPING1, UBXN8, SNAI2, CNTNAP4, DZIP3, FAM120C, OR6K3, CCDC136, ARHGAP21, OLFML3, ZNF354B, HHIPL2, LIPK, FAM20A, AC005351.1, RP11-582E3.4, DTWD1, RBMY1F, HSD11B1, C3orf22, LGR4, RP4-581F12.1, AP001258.5, RP11-304C12.4, OR4K12P,
OTOP2, RP11-272P10.3, RPL29P32, IFNA21, DDR2, RASSF8, OR52S1P, PDGFRA, OR2G6, SPO11, RMDN1, KRCC1, NEUROD6, NUB1, OR4N3P, MKNK2P1, MIA3, IL36RN, ABCC2, OR1D4, ODF4, LMLN, SDAD1, MICU2, BOC,
DUSP12P1, MAP9, CYP11A1, GPR78, FAP, AC067945.3, NOC3L, IRAK1BP1, TRH, HIF1A, OR52L2P, BLZF1, RP5-967N21.7, RP11-463C14.1, BICC1, RNF6, CD68, ANKRD13C, LURAP1L, MYO1B, ATP6V1G3, PTER, LRRC17, RP13-177J6.3, RAB11FIP2
